Organism: Mus musculus
Source: TFLink, small- and large-scale evidence (part 1 of 3)

Targets (7383):
Gtpbp10, Vrk1, Jag1, Slc25a28, Tnrc6b, Rnft2, Chd8, Fam110c, Aff1, Gtf2a1, Trpm1, Selenow, Zfp36, Rps9, Sdhaf2, Coa3, Gtf2h4, Marchf3, Cpne5, Irf9, Scnm1, Dpyd, Ankrd24, Rprd1a, Pomt1,
Rpl12, Rnf34, Pycard, Kpna4, Rab5c, Gemin6, Fitm2, Zfp595, Brpf1, Icam5, Mfsd6l, Zfp740, Fut4, Mbd6, Gatc, Ptpn6, Arl4d, Champ1, Skic3, Sidt2, Ppp1r21, Kctd21, H2ac4, Trappc2b, Shoc2,
Crot, Pgm2, Prlr, Zbtb46, Itpr1, Nudt22, Kif1c, Polr2i, Rad9b, Amotl2, Atg9a, Timcc, Nxn, Dennd6a, Lamtor2, Hnrnpu, Tmem39b, Xbp1, Akap8, Acin1, Nadsyn1, Eif3j2, Arrdc1, Asph, Rhebl1,
Gtf3c4, Fem1c, Ephx2, Cttnbp2nl, Alas1, 2810021J22Rik, Sdha, Mfap3l, Megf6, Zfp760, Cryzl1, Tmem8b, Atp6v0c, Pdk3, Pabpc1, Trmu, Fam24a, Cetn3, Cltc, Orai1, Dhx35, Uba3, Elmo3, Osgin2, Mrps18a,
Drg2, Tmx1, Tcta, Zdhhc24, Bag3, Dctn5, Map2k2, Hnrnpdl, Chchd7, Slc39a3, Cfap61, Ddit4, Ptcd1, Cog5, Cyb561d2, Cdc123, Lhpp, Gusb, Krt18, Sin3a, Nipsnap3b, Tlcd1, Ppp1r3e, Golgb1, Ahsa1,
Pknox1, Prrc2a, Lrp2bp, Tspan15, Mtg2, Drap1, Tmem102, Itga3, Elovl6, Fau, Slc6a9, Akap8l, Ncaph, Atg14, Pigo, Zfyve21, Iffo1, Ly6f, Slc25a46, Dnajc11, Enox2, Btaf1, Trappc13, Ube2q1, Gm10720,
Ubxn8, Rexo1, Mkln1, Ptprs, Clhc1, Cklf, Vcpkmt, Mdc1, Znhit2, Smg1, Exoc1, Cramp1, Atp5pb, Usp32, Gm266, Kctd3, Anapc13, Zfp395, Fancc, Nme7, Dph6, Ubtd2, Rbm15, Polg2, Ina,
Ccna2, Emg1, Cenpl, Med21, 4933430I17Rik, Mzf1, Ccdc12, Sec22b, Ccdc25, Akirin2, Tmem179b, Phgdh, Zfp692, Gstm1, Fbxl21, Tle5, Ythdf2, Krabd3, Usp53, Cd164, Mpv17l, Rad54l, Mbtps1, Grb2, Gadd45a,
Gpx3, Lysmd3, Ext1, Zmynd8, Phactr3, Art5, Atraid, Metap2, Scrib, Pold3, Dtwd1, Coq4, Cyp4f16, Mccc2, Tyw2, Kat7, Cnksr1, Nle1, Stx6, Bace1, Tgm1, Aspscr1, Tm2d2, Acox3, Defb10,
Abitram, Zfas1, Ubxn2a, Mysm1, Zscan22, Slc35a1, Fam43a, Atg5, Zfp384, Lamp2, Stard3nl, Tmem11, Pop4, Ano10, Cln3, Tomm22, Ndfip2, Gm5447, Prkcsh, Phlda1, Gtf2f2, Zhx1, Wdr75, Dhx15, Zbtb40,
Ttll10, Dpy19l1, Cachd1, Cth, Ptpa, Ncoa2, Pcnx4, Usp21, Gart, Tomm20, Kif2c, Adar, Nagk, Cbr4, Hps6, Ddrgk1, Cep120, Tfpt, Sos2, U2af1, Rfesd, Mutyh, Lin52, Zfp382, Grm6,
Nol8, Rpap3, Tbc1d10b, Zzef1, Ift20, Ppif, Ercc6, Entrep3, Pja2, Fam13c, Ctr9, Ankmy2, Llgl2, Atf5, Zcchc14, Ptpn12, Ift22, Lmln, Chic2, Txndc12, Ubxn1, Mdfic, Ubr5, Ppp1r2, Cc2d1b,
Gm9922, Psmc3ip, Zfp697, Glis1, Lurap1l, Purg, Nfkbib, Chchd6, Tmem123, Rpl37a, Akna, 4833439L19Rik, Farsa, Naglu, Prcd, Orc2, Sesn2, Nfe2l1, Mtch2, Pcmtd1, Cx3cl1, Slc25a27, Vps4b, Fbxo10, Plekhj1,
H1f4, Myo9a, Plcxd2, Chtf8, Mtx2, Slc25a51, Plin3, Nqo1, Ptpn3, Esrra, Gm20715, Exoc3, Mrps10, Nuf2, Gabarapl2, Sort1, Arhgap11a, Ptdss2, Slain2, Ints11, Scap, Eci2, Kifc1, Akr1c19, Inip,
Prdx5, Guk1, Srgap2, Homez, Zbtb48, Cgn, Eya3, Mtln, Mast2, Rbm3, Cep350, Il16, Nubp2, Ppie, Skp2, Ccnb1ip1, Lmf1, Hsd3b7, Gpn3, Brk1, Azin1, Fhod1, Snapc5, Zfp874b, H2bc9,
Slc68a2, Gcdh, Ube2i, Pwwp3a, Plk2, Atp1b1, Arhgap28, Zcrb1, Ttc19, Eif1ad, Mtmr3, Myg1, Zbtb33, Wdtc1, AI987944, Zfp622, Zswim3, Pxk, Dr1, Morc2b, Guf1, Txndc17, Bach1, Znhit3, Akap11,
Sptlc1, Prpf40b, Gm26920, Plekha1, Taf1, Smim13, Mtrex, Lman2, Zfp953, Ipp, Trank1, Gorasp2, Arhgap1, Dhcr7, Krt10, Slc5a11, Sack1d, Bacc1, Lig1, Pex7, Prkx, Safb2, Tent4b, Creb1, Rrbp1,
Uvssa, Isyna1, Gipc1, Tubgcp4, Fancb, Polr2g, Mtnd2, Gm42878, Zbtb22, Clpx, Enpp4, BC025920, Tpd52l2, Tcof1, Pcmt1, Hormad1, Cherp, Dnlz, Rpl36a, Ankrd1, Odad1, Frg2f1, Zscan10, Zdhhc14, Ndufaf3,
Ubl7, Aaas, Gstm7, Cnnm3, Gfpt1, Cpeb2, Fam133b, Spata1, Dym, Cnot11, Senp5, Manbal, Polr1a, Mrps15, Rab4a, U2surp, Ndufs7, Rpl35a, H13, Stam, Lrif1, Fbxo21, Ctu2, Slc39a13, Il1r1,
Crybg1, Gm20458, Itpk1, Antkmt, Lasp1, Dync2li1, Lysmd1, Ube2d2a, Wfdc15b, Timm10, Tasor2, Map3k10, Elob, Zfp334, Oser1, Zfp58, Gm21985, H2ac11, Pclo, Kras, Zfp280d, Ttll5, Psmd11, Ophn1, Tbc1d2b,
Dimt1, Cul4b, Rnf17, Ccdc9b, Kdelr2, Bop1, Mospd1, Ccny, Mrm1, Slc2a8, Fan1, Mcrip2, Atp2b4, Epcam, Rasa2, Nxpe3, Sec23ip, Smim1, Tmem222, Sft2d2, Kif5b, Ajuba, Crebrf, Eif4b, Alkbh6,
Nudt16l1, Zfp239, H2bc21, Hoxa1, Clcn6, Znrd2, Zfp1003, Ndc1, Med27, Hilpda, Nfia, Ccdc159, Cldn12, Rps6ka5, Ssb, Mrpl34, Fastkd1, Spg7, Smarcad1, Hacd2, Ccdc171, Pdlim7, Usp18, Tmem18, Utp3,
Pdcd6ip, Cwc25, Gsta3, Sh3bp4, Dtd1, Hdac5, Irs2, Efhc1, Ndufs6, Polr2b, Atxn7l2, Rpa1, Uvrag, Mrpl18, Egr2, Bag5, Blm, Ttc9b, Ilk, Tmem59, Map4k1, Mcts1, Tollip, Chkb, Traip,
Tmco6, Atp6v0e, Pdia5, Fiz1, Rnf115, Cat, Inava, Ncbp2as2, Galnt18, Tbccd1, Gnpda1, Gm20521, Tmem164, Selenoi, Ndufaf6, Zfp746, Aldh16a1, Ap3m1, Plekhf1, Nt5c2, Ndufs3, Poc1a, Mapk14, Sun2, Dcp1a,
Hoga1, Etfb, Gcc1, Stoml2, Rpl23a, Mrpl11, Ankrd12, Ppdpf, Zfp513, Ube2b, Ttc39a, Nsfl1c, Epm2aip1, Kcnn4, Pax8, Wdcp, Apex1, Il18rap, Pcdhb1, Suclg1, Fkbp8, Adamtsl2, Map2k5, Gm42674, Map4,
Sgta, Bub3, Sox30, Btg1, Fbxo11, Tprg1l, Kif13b, Zfp691, Abcc1, Banp, Rnf25, Arl6ip6, Tsen54, Marchf8, Gramd4, H1f1, Mdm2, Smap1, Hibch, Pigyl, Cabin1, Tns3, Vmac, Arfgap2, Kdm4d,
Ctxn1, Mesd, Slc22a14, Znhit1, Sfxn3, Tpp2, Cdk12, Tram1, Smg9, Stag2, Rnf43, Elp1, Ccnyl1, Tmem184b, Stmn1, Arfgap3, Zfp825, Gon7, Ufsp2, Kdm4b, Dync2i1, Prkd3, Baz1a, Gale, Pde12,
Map3k21, Uba1, Cwc15, Ncln, Ccdc138, Coasy, Wdfy3, Cyb5rl, Zfp160, Ubp1, Mecp2, Wdr82, Akr1b10, Rpl7a, Tmed1, Hnrnpr, Hlf, Mcmdc2, Selenbp1, Zdhhc7, Nup214, Dip2b, Srsf4, Cebpd, Pdzd8,
BC029722, Ccnf, Pgm3, Prr14l, Ube2n, Clk4, Slc38a2, Iqsec1, Jph1, Atad2, 4930558K02Rik, Dbr1, Zfp85, Pnpla2, Clns1a, Atp5f1b, Mien1, Gcn1, Got1, Arhgdia, Gskip, Whamm, Abcc10, Ccdc73, Mnt,
Rab21, Socs1, Gsk3b, Klrb1a, Prdm2, Itm2b, Ip6k1, Arhgap29, Naa25, Ctbp2, Usp48, Tirap, Ccdc126, Hdac8, Srr, Clcn3, Smtn, Galnt2, Inka2, Rnf216, Mrpl20, Cdadc1, Pacc1, Ralbp1, Tent2,
Arglu1, Ccdc47, Dynll2, Mrps25, Sugct, Psenen, Zfp24, Smc6, Orc5, Epc2, Txn1, Glipr1, Exosc3, Prkca, Rab18, Mpzl2, Gfap, Efl1, Gsk3a, Dtx4, Engase, Tubb2a, Ei24, Cenatac, Ippk,
Kazn, Dnajc7, Tk2, Ipo11, Lrmda, Gata2, Fut10, Rac1, Cnmd, Pkn1, Plagl2, Orc3, Rnase11, Gtf2f1, Ddx39b, Usp43, Agk, Fam8a1, Homer1, Kctd5, Mrpl3, Ssr1, Arid5a, Auh, Zfp846,
Polr3f, Ccdc18, Dnajc17, Pdss2, Sco1, Fkbp5, Cep78, Rps2, Tmem185a, Ddb1, Fam13a, Ss18l1, Nipbl, Nectin2, Flvcr1, Slc12a9, Slc25a29, Rpl28, Thoc1, Crk, Atp1b3, Fbxw11, Itpkc, Ncapd2, Xpo1,
Gstt3, Pnpla8, Dis3l2, Tmem132a, Nop16, Paxx, Zfp503, Rpl36, Derpc, Spns1, Akr1a1, Tagln2, Usp15, Tssc4, Acp6, Gm10190, Tnk1, Myh9, Zfp213, Asb8, Zfp729b, Smim17, Prmt5, Fkbpl, Fbxl6,
Cdk18, Nap1l4, Mical2, Utp11, Mbd5, Ints7, Them4, Foxo4, Gtf2h1, Psmd9, Reg1, Kdm8, Eid2b, Tacstd2, Dop1a, Cln5, Tmem259, Axin1, Gm16253, Atp6v0d1, Atp13a1, Dars1, 9430015G10Rik, Sdad1, Helz,
Cmpk1, Prr12, Klhdc4, Prdx1, Zfp358, Etaa1, 4931422A03Rik, Hspa9, Arhgap8, Ndufb8, Gcc2, Dact3, Lmf2, Tnrc6c, Nsdhl, Aplf, Actr10, Sh3d19, Pprc1, Nrg1, Eppin, Ehmt1, Zfp708, Pdf, Pfkfb3,
Ggta1, Fggy, Tapt1, Lats1, Trim46, Cabyr, Tle6, Epg5, Btrc, Phlpp1, Sdccag8, AA474408, Cfap298, Clptm1, Gmppa, Tom1l2, Cnst, Mapkapk2, Dennd5a, Vps54, Ccz1, H2bc4, Wasf1, Hic2, Casp2,
Tmem25, Wdfy2, Arhgef17, Tpk1, Cpox, Nmrk1, Zfp84, Exoc5, Gramd1a, Fis1, Eme2, Rnf11, Map3k3, Ldhb, Hnrnpa1, Snx11, Ndufa9, Usp4, Dbil5, Edc3, Gm10801, Sumf2, Trip6, Nfkb1, Tmf1,
Rbbp6, Retsat, Serpina1f, Timeless, Brca1, Noc3l, Cyb561d1, Cpsf4l, Hnrnph1, Eftud2, Mrpl27, Lrrc51, Cdk5, Fzd4, Pnpla7, Gpd2, Styx, Ngly1, Osbpl10, Slc30a6, Kctd12, Adgrl1, Atp6v1c2, Pdpr, Aqr,
Msl3, Tvp23b, Ptbp2, Sec14l1, Pigw, Rsl1d1, Rbm12b2, Fen1, Odad3, Bicc1, Armh3, Jup, Ankrd13a, Dph2, Myorg, Gabarapl1, St18, Psmd13, Slc45a2, Slc52a3, Poldip3, Gdf15, Zfp606, Acbd4, Bcl2l11,
Cep68, Spcs2, Med22, Bloc1s1, Lsm8, Ccdc28a, Stc1, Rps6kc1, Tgif1, Ugdh, Zfp704, Ogfod1, Fbxo42, Polr1has, Surf6, Pten, Sfi1, 1110004F10Rik, Naa12, Sfxn5, Rpp14, Ppm1k, Agfg2, Bloc1s4, Mtfr1l,
Smg5, Prpf4, Parp16, Pacrgl, Cndp2, Ccdc124, Emsy, Slc3a2, Aarsd1, Gpd1, Cdan1, Rhog, Asb7, Zfp628, Fbxw7, Brwd3, Calr3, Ep400, Akr1b8, Atg101, Lnpk, Irak2, Mims2, Slc25a22, A730061H03Rik,
Snapc3, Hcfc2, Iars1, Blcap, Map2k4, Ankrd13b, Maco1, Twsg1, Arpc1b, Fbxo34, Mad1l1, Slc5a6, Ptges, Itgav, Wdr76, Actn3, Pdzk1ip1, Pip4k2b, Ttll12, Gsto1, Iqank1, Ap3d1, Itfg2, Pms1, Cadm1,
Hat1, Rragc, Adprs, Adgrl2, Prag1, Rpl10a, Ppp4c, Esf1, 2010109A12Rik, Unc45a, Herpud2, Rc3h1, Serinc5, Cbx1, Slc10a3, Ints8, Mcm3, Map3k5, Micos13, Trpm7, Zfp790, Pcbp2, Sgce, Ccdc39, Med18,
Polr1d, Cpq, Rwdd2a, St3gal2, Airim, Gga2, Unc50, Hgsnat, Mrpl32, Cnnm4, Rps7, Lrwd1, Dagla, Mpst, Trak2, Gm5617, Nfu1, Ppp4r2, Cycs, 2210016L21Rik, Lrrc41, Ahdc1, Mrps35, Parpbp, Gm49342,
Zscan25, Tmem260, Plgrkt, Chpf2, Apc, Moap1, Por, Cdkn2d, Rnf103, Ccdc174, Slc16a6, Ubr7, Trim8, Zfp954, Metrnl, Myo10, Zc3h4, Wnk4, Ralb, Pcid2, Actb, Mxd1, Trmo, Eif2b5, Ccndbp1,
Alg5, Hspa13, Rassf1, Rangap1, Zfp111, Gnai1, Akip1, Clcc1, Lrig1, Atp7a, Rpl22l1, Rnft1, H2bc14, Ldaf1, Vti1b, Cd209d, Gnpnat1, Tedc1, Krr1, Zkscan16, Lrp6, Btf3l4, Vars2, Trmt13, Lyset,
Rgma, Sptssa, Drc8, Ankrd13c, Asxl1, Trit1, Kat2a, Fam234b, Ankrd65, Zfp207, Gmps, Rps15, Pgam5, Cyth3, Gm28041, Skil, Upf3b, Zfp574, Rhot2, Csnk1g2, Ino80b, Ccdc74a, Tor1a, Pno1, Dnajc12,
Myo1e, Atg16l1, Dpp8, Pmaip1, Sf3b3, Rrn3, Ppfibp2, 4933406P04Rik, Pias4, Mta2, Atp2b1, Gpbp1l1, Pdia3, Cactin, Dusp16, Bax, Arhgef11, Phf20l1, Angel2, Nhsl1, Nom1, Rpl15, Rrp36, Irgm1, Gmds,
Cdca7, 4930550C14Rik, Cers6, Sirt3, Stk16, Josd2, Ncbp3, Arf6, Akt3, Ncdn, Wdr11, S100a11, Gpr137, Rassf8, Rnf215, Xrcc6, Polr1f, Smyd3, Mgat4b, Dux, Mrps30, Vangl1, Zfp566, Tnpo1, Smpd2,
Mak16, Tbl2, Pde6d, Gpr180, Shkbp1, Adarb1, Vat1, Als2cl, Ntaq1, Zscan21, Rarb, Polr2c, Sash1, Hsdl2, Casp8ap2, Slc13a4, Zfhx2, Smad7, Rnf26, Sart3, Letm1, Jak1, Zfp185, Rplp0, Sh3bp5l,
Uqcrh, 1700102P08Rik, Cog1, Cystm1, Clint1, Ankrd28, Zc3h10, Usp47, Nfatc2ip, Vps13d, Dnase1l2, Trip4, Dda1, Plod1, Tra2b, Asphd2, Rabl3, Hps4, Pdxk, Rasal2, Sp2, Otud5, Naa15, Top3b, Tmco1,
Wdr35, Stag3, Gng5, Asb15, Trrap, Wipf3, Rbbp8nl, Klf9, Usp2, Sim1, Cdc73, Mettl25b, E130208F15Rik, Dnajc19, Eps15, Trip13, Cdk5rap2, Grip2, Ncapg2, Zfp266, Phlda3, Supt5, Mgll, Slc15a4, Jarid2,
Sox9, Adgre5, Psmc5, Blmh, Rbmx, Adat3, Msh4, Limd2, Fnta, Rpusd4, Dnajc14, Hira, Etv6, Ifi35, Ift74, Urm1, Msl1, Rab1a, Dtx2, Slc9a1, Tmem106c, Acsl6, Ces5a, Mgst3, Slc35a3,
Mki67, Arl10, Cd47, Snrpa, Mef2b, Chm, Tssk6, Xrn2, Herc3, Dnpep, Bbip1, Faim, Osgepl1, Thrap3, Igbp1, Ndufa6, Arf3, Abhd12, Tsga10, Lage3, 6430548M08Rik, Ntpcr, Pop1, Vps26a, Hsd17b10,
Aen, Commd1, Zkscan6, Gmppb, Mtr, Bzw2, Eif2ak2, Arl4c, Pex26, Erc2, Lrpprc, Ubqln1, Rcbtb1, Kpna1, Kti12, Saa3, Cmtm4, Rrp8, Ncoa1, Elf3, Ccdc17, L3mbtl3, Polr3e, Lmtk2, Zfp385a,
Iws1, Gstm4, Drd4, Atosb, Wdr25, Nme6, Mrpl10, Defb11, Dusp4, Tasp1, Ngef, Prdx2, Tigd5, Zfc3h1, Spring1, Capza1, Zfp263, Mrpl2, Dazap2, Ubb, Ube2z, Map3k8, Atp5mj, Mrpl30, Rassf3,
Gin1, Ccl9, Ints4, Agrn, Qtrt2, Zc3h3, Ezh2, Rnd3, Atp8b3, Fam120b, Cry1, Ghitm, Rabgap1l, Gm28051, Dhx34, Gm10717, Zfp119a, Pcdhga5, Prpf18, Osbpl9, Llgl1, Cntd1, Arl14ep, Fkbp4, Pold1,
Nab1, Tmem198b, Glb1l, Ptov1, Rps27, Marchf9, Elac2, Traf6, Rwdd4a, Psmd3, Txnrd2, Mt1, Klhdc8b, Nrde2, Cox7c, H2az1, Nvl, Mindy4, Irf2bp2, Ccng2, Tnfrsf11a, Cbll1, Ndufa5, Sec61a1, Lrrc58,
Lrrc75a, Zfp286, Ddx56, Rngtt, Trim35, Fkbp15, Xpo6, Secisbp2, Ube2v1, Iqch, Sap30bp, Abat, Dhx38, Ldhd, Ankzf1, Saysd1, Gtf3c5, Nop14, Msrb1, Mrnip, Tradd, Unc5b, Ercc6l2, Dab2, Kif16b,
Dnah9, Scaf1, Hacd3, Smurf1, Sirt6, Mrpl41, Actr1a, Taz, Cks2, Dusp15, Evi5l, Kdm2b, Mrps24, Phospho2, Rabl2, Entr1, Cyb5a, Elf2, Nprl2, Mettl4, Nol7, Stard6, Mid1ip1, Il1rap, Trpm4,
Dpm1, Helq, Rsbn1, Spata6l, Ftsj3, Mrpl53, Homer3, Serpina16, Xrcc4, Avpi1, Nmt2, Gcnt4, Pitpnb, Ago1, Ucp2, Galr3, Ndufs5, Atg2b, Glyr1, Scaf4, Slc41a2, Nutf2, Commd4, Ubxn11, Psmd4,
Fam161b, Fam117b, Ric1, Cldn8, Tor1aip1, Cpsf6, Cpsf4, Cnot6, Gtf2i, Taf10, Parp2, Ttll9, Pex19, Coq2, Abca5, Jmy, Pvr, Mrpl57, Zdhhc3, Rhbdd3, Itgb3bp, Stxbp5, Wdr45b, Coa5, Trim14,
Tspear, Copg1, Spout1, Gaa, Mrpl49, Ephb3, Ncoa5, Mtus2, Srsf2, Mcmbp, Lrp4, Gga1, Gm5134, Dnttip2, Wfdc6a, Nelfa, Myo19, Gls, Zfp598, Map4k2, Dtd2, Atxn1, Cox6a1, Sphk2, Midn,
Tmem167b, Klhl29, Topors, Slc19a2, Slc30a7, Acot9, Trim65, Clic3, Zkscan17, Zfp35, Uckl1, Ndufv1, Adrb2, Tgfbr1, Chmp7, Rhbdf2, AW146154, Osgin1, Tomm40, Slc25a39, Eipr1, Lmbr1l, Tmem65, Drc3, Tex264,
Natd1, Pced1a, Reep6, Ufl1, Vps33a, Ighmbp2, Srp14, Golga1, Gtf2a2, Arih1, Maip1, Cwc27, Ankrd39, Slc35f2, Hadha, Rrm1, Calcoco2, Shc1, Trappc4, Ewsr1, Cdkn2aip, Anapc5, Eef1akmt4, Taf1d, Inpp5e,
Rab3gap2, Pbx3, Ccdc86, Foxn3, Lrrc14, Pik3cb, Tmem94, Ube3c, Samd10, Ptgr2, Zc3h11a, Cacna2d2, Extl2, Vipas39, Srrm4, 4930469K13Rik, Pip4k2c, Dpf1, Ccdc34, Cggbp1, Efnb2, Zfp212, Ppp4r3b, Dgat1, Mphosph10,
Pts, Uhmk1, Rps28, C2cd2, Lztfl1, Actl6a, Trim26, Acads, Sft2d1, A4galt, Swap70, 5730522E02Rik, Troap, Pwp1, Hsph1, Zfp229, Mtnd6, Rap1b, Pptc7, Ribc1, Id3, Ezr, Pcbp4, Lamtor5, Cep290,
Mtnap1, Nr2c2, Cdc20, Cyp2u1, Adam22, Cep170, Edem3, Nsun6, Ppid, Heca, Ffar4, Bcl2l13, Fhl1, Flywch1, Naprt, Cdk10, Creld2, Ptpra, Snrnp40, Serpine1, Mtm1, Inafm2, Zfp282, Cnot4, Cox15,
Hadhb, Fut8, Pabir1, Shld1, Abtb1, Wdr37, Rnf40, Tsc1, Vps16, Ints6l, Zfp62, Gm14406, Zbtb41, Kif20a, Sppl2b, Gm9758, Pikfyve, Smarcal1, Rfx3, Tapbpl, Esco1, Kiz, Phf3, Pcif1, Fcsk,
Naxd, Plekhb1, Stip1, Yy1, Clu, Zfr, Atpaf2, Ppp1r12b, Prpf19, Pex10, Slc38a12, Ido1, Borcs5, Zscan2, Acsl1, Ercc4, Eif3d, Ube2m, Dpysl5, Dzank1, Tmem9b, Wasl, Tjap1, Dhodh, Lmbr1,
Cd2bp2, Naa20, Abl1, Dazap1, Aloxe3, Nkiras2, Mcrs1, Atp23, Zfp36l1, Scaf11, Met, Rbsn, Tmem14c, Pard3, Asb6, Gatb, 4933427D14Rik, Papolg, Pmpca, Ggnbp2, Niban2, Gm29427, Vps26c, Zfp516, Fsd1l,
Ppcdc, Anp32e, Alad, Tcf7l2, Eif3c, Psmc2, Stx1b, Eme1, Ube2g2, Kcnip3, Tamm41, Tmem39a, Zfp583, Retreg2, Hddc3, Ptma, Dnaja3, Cnep1r1, Fdx2, Sub1, Bicd2, Gch1, Sharpin, Ccdc51, Dcaf5,
S100pbp, Gpx4, Rbm6, Cdc42ep3, Eif2b3, Ccdc57, Rhobtb3, Hbp1, Rbm39, Gtpbp4, Gcat, Rnf128, Galnt6, Cnbd2, Nucb1, Tgs1, Hmcn2, Rfng, Prdm15, Mafk, Prxl2c, Dcph1, Zfp128, Ythdf1, Thap2,
Edc4, Atp5pd, Spata7, Lrrc59, Snip1, Atp1a3, Nploc4, Junb, Cnot3, Rnase12, Atp13a4, Gm10718, Trim2, Nmnat2, Nherf1, Commd2, Eid1, Pgam1, Hnf1b, Scarb2, Mapre2, Lcn5, Fhit, Tmem248, Zdhhc18,
Ppl, Cbx4, Nbeal2, Mettl23, Pus3, Eci1, Itsn2, Dnajc5, Elf1, St14, Rtraf, Wfs1, Npepps, Rpl19, Magoh, Nopchap1, Aamp, Bola3, Myh7, Fchsd1, Fanca, Socs6, Mvb12b, Zfand4, Arhgap18,
Gm10722, Cryz, Sugp2, Ppp6c, Pspc1, Acad10, Washc4, Cmip, Usp8, Eloc, Atn1, Phf2, Sfswap, Zfp105, Ascc1, Nup93, Edrf1, Hnrnpul1, Lman1, Tbrg1, Zmat2, Kdm5b, Recql, Pogk, Gltp,
Ccdc117, Fbxo48, Ndufa12, Brwd1, Ccn4, Trabd2b, Dock4, Ostm1, Tmem125, Epo, Tst, Tbrg4, Fam222b, Mief1, Acat1, Lrrc57, Eaf2, Polr2f, Uchl5, St6galnac6, Hmgcs1, Pde4a, Ehd4, Nop2, Desi2,
Nup58, Etfrf1, Man2a1, Glce, Gpatch3, Dnajb11, Rreb1, Yif1b, Tmem243, Etfa, Cited2, Inpp5a, Thap7, Asf1a, Dcun1d3, Dlgap4, Nup205, Twnk, Jade1, Slc4a7, Brap, Mycbp, Rnls, Cmas, Amacr,
Tor1b, Lamc1, Bub1b, Dld, Mrps22, Odr4, Naf1, Slc68a1, Top2b, Exo1, Tmed2, Tsg101, Sir2l1, Zfp707, Nup88, Rbbp5, Pierce2, Prps1l3, Zcwpw1, Sult1c1, Zfp568, Jtb, Kcnj2, Cdk7, Smpd4,
Tes, Wapl, Niban1, Tor2a, Slc50a1, Phc3, Rgs2, Chtop, Pgls, Kcnn3, Mrps7, Tank, Ppp1r9b, Nfkbiz, Ndufv2, Nuak1, Rgs19, Trim13, Rpl17, Ric8b, Polh, Smg7, Washc3, Smarcc2, Hmox2,
Eif4ebp2, Rps6, Dgki, Emc2, Ctns, Ccne2, Setd3, Nubp1, Fhip2b, Zdhhc5, Fancl, Wdr73, Notch1, Ncbp1, Neurl1a, Cad, Ranbp9, Aimp2, Gab2, Gabpb2, Magohb, Cand1, Arb2a, Zfp26, Tbcc,
Mitd1, Pdxdc1, H1f2, Dync2h1, Timm9, Cic, Pcdh17, Usp22, Magi3, Otud3, Map3k1, Rbx1, Rabgef1, Zfp454, Sec13, Zer1, Gpd1l, Rnf8, Sec24a, Txnl4b, Tab2, Gbp4, Fnip1, Tmeff1, Pfdn2,
Emc1, Fam168b, Cops2, Exosc1, Zswim9, Zfp784, Plekha7, Tmem175, Tmprss2, Utp23, Fbxo46, Mapk8, Poln, Rnps1, Hmgn2, Psmb2, Hsd17b14, Mcu, Ahsa2, Fbxw2, Dnajc24, Ern1, Zdhhc6, Apbb3, Cnot6l,
Kbtbd6, Nod1, Pstk, Suz12, Atf2, Zc3h12a, Ninj2, Cdk9, Zfp106, Dhx40, Dnaaf10, Rps14, Bud13, Tigd2, Cpa4, Plk1, Calcoco1, Zranb3, Hspe1, Alkbh7, Abhd17a, Vapb, Eral1, Dph3, Ppm1h,
Ift56, Arid4b, Unk, Enpp5, Lyrm9, Rpp30, Rnd2, Cmtm8, Neurl2, Psen2, Haus3, Disp2, Arhgap21, Eps15l1, Bcl7a, Ppp2r5d, Vps18, Tmem169, Rbm4, Mbnl2, Tpgs1, Fer1l4, Gm20449, Wdr89, Zfp189,
Fam3a, Trim23, Fbxo22, Timm10b, Rrp7a, Plpp7, Tnrc18, Tent5b, Pcdh7, Fat1, Akr7a5, Srrt, Smarcc1, H2ac6, Slx4, Ube2h, Zfp772, Gadd45b, Ubfd1, Ttyh3, Phf21a, Ywhab, Sec23a, CN725425, Gm6658,
Fahd2a, Pds5b, Slc22a5, Ice1, Arhgap26, Crcp, Chac2, Ephx1, Nudt1, Ralgapb, Khdrbs3, Xrcc5, Gm8439, Tctn1, Pigv, Srrm1, Ykt6, Zfp771, Tmem201, Zfp759, Get4, Mettl26, Foxj3, Nudc, Sbno1,
Ube2v2, Mrps11, Ccar2, Zfp1, Taf6l, Plekhb2, Fdxr, Zfp773, Dapk3, Adtrp, Ndufb5, Lcorl, Rps25, Hycc2, Fbxo31, Golga4, Ift38, Uqcc2, Stradb, Zfp9, Mctp1, Pus7, Braf, Trim30b, Cep295,
Il4i1, Ctnnd1, Ipo5, Hivep2, Ap3m2, Rbm47, Tent5a, Coq8b, Tmsb10, Abcf2, Pafah2, Abcd3, Tfpi, Prorp, Hdhd3, Emp1, Zfp940, Ints10, 1500011B03Rik, Dmc1, Sugp1, Pm20d1, Csk, Gm28043, Nup50,
Tnip2, Mex3b, Wdr81, Ptp4a1, Tex12, Nmd3, Dennd1b, Gnai3, Gtf2e2, Mycbp2, Tlk2, Donson, Zfpm1, Stap2, Jpt2, Wwp1, Naa30, Brca2, Akap1, Hsbp1, Gpatch4, Pgm1, Mcoln1, Gga3, Etfdh,
Ndufb10, Atxn7l3b, Ahcyl1, Stk4, Med19, Btd, Glis2, Tmem167, Tm7sf2, Ablim2, Tas1r1, Pabpc4, Arl3, Mcat, Tec, Coq6, Cops9, Sntb1, Foxk1, Spink14, Lamp1, Wars1, Spns3, Canx, Coro2a,
Stat5a, Utp18, D630036H23Rik, Ak1, Rbm12b1, Slc35d1, Parm1, Hjurp, Kdm1a, Mtx3, Arf5, Tram2, Clcn4, Tmem160, Snrpf, Lrrfip2, Abl2, Lsm12, Iqgap3, Lrp2, Stx12, Gm37988, Smim26, Mkrn1, Katnip,
Mier3, Zbtb1, Tubgcp6, Galk2, Wipf2, Eid2, Sf3b4, Atp5f1e, Dvl1, Anks3, Sos1, Relch, Golph3, Peli3, Rtn3, Exoc6b, Pink1, Ift88, Parn, Zfp54, Ubn1, Pomgnt1, Fto, Wdr90, Epc1,
Dynll1, Wdr41, Zc3h13, Tmem67, Bag1, Trim24, Hmox1, Sigmar1, Dock9, Ddx18, Cdc6, Ddost, Srsf5, Lsm6, Rtl6, Prcp, Klc1, Sec61a2, Prkn, Trim36, Timm44, Slc31a1, Cebpa, Ebna1bp2, Timm21,
Adam7, Sgpp1, Rps4x, Depdc7, Abcb5, Arg2, Xrra1, Mus81, Trim25, Rnf123, Rnase9, Hps3, Ndufa13, Eri3, Eif5b, Trpc4ap, Zng1, Trim3, Cfap210, Thoc2, Tnks2, Cacfd1, Chd1l, Gpc2, Exoc8,
Fbxl9, Snx14, Snapc4, Ccnd3, Cenpt, Defb43, Rccd1, Hsd17b4, Rps6ka1, Tmc5, Isca1, Ell2, Mrpl44, Plin5, Plbd2, Pigl, Noa1, Ndufb9, Neu3, Slc30a5, Gm11042, Fmnl2, Rnf6, Ccm2, Lsm7,
Pik3ca, Nol3, Tex11, Acly, Tdrd3, Tmem214, Ttc21a, Gstm5, Isl2, Bcl2l2, Sorbs2, Parp9, Cep162, Zswim6, Rras2, Rbck1, Gatd3a, Ifi30, Ube3d, Msh3, Frs3, Rab43, Dcxr, Pcx, Ly6d

Transcription factor: Znf143 (zinc finger protein 143)
